Set: axonogenesis
Species: Homo sapiens
Database: Harmonizome dataset GO Biological Process Annotations 2015
Description: De novo generation of a long process of a neuron, that carries efferent (outgoing) action potentials from the cell body towards target cells. Refers to the morphogenesis or creation of shape or form of the developing axon. (Gene Ontology, GO_0007409)
Link: http://amigo.geneontology.org/amigo/term/GO:0007409
Set type: biological process

Genes (97):
- ADCY1 (adenylate cyclase 1)
- ADGRB1 (adhesion G protein-coupled receptor B1)
- AFG3L2 (AFG3 like matrix AAA peptidase subunit 2)
- AMIGO1 (adhesion molecule with Ig like domain 1)
- ANK3 (ankyrin 3)
- APBB1 (amyloid beta precursor protein binding family B member 1)
- APC (APC regulator of Wnt signaling pathway)
- APP (amyloid beta precursor protein)
- ARHGEF28 (Rho guanine nucleotide exchange factor 28)
- ATG7 (autophagy related 7)
- ATL1 (atlastin GTPase 1)
- ATP8A2 (ATPase phospholipid transporting 8A2)
- BAIAP2 (BAR/IMD domain containing adaptor protein 2)
- BCL2 (BCL2 apoptosis regulator)
- BHLHE22 (basic helix-loop-helix family member e22)
- BRSK1 (BR serine/threonine kinase 1)
- BRSK2 (BR serine/threonine kinase 2)
- CACNA1F (calcium voltage-gated channel subunit alpha1 F)
- CCK (cholecystokinin)
- CCKAR (cholecystokinin A receptor)
- CDH11 (cadherin 11)
- CHRNB2 (cholinergic receptor nicotinic beta 2 subunit)
- CNP (2',3'-cyclic nucleotide 3' phosphodiesterase)
- CNTN4 (contactin 4)
- CTNNA2 (catenin alpha 2)
- DCC (DCC netrin 1 receptor)
- DCLK1 (doublecortin like kinase 1)
- DCX (doublecortin)
- DOCK7 (dedicator of cytokinesis 7)
- DRD2 (dopamine receptor D2)
- DSCAML1 (DS cell adhesion molecule like 1)
- EPHA4 (EPH receptor A4)
- EPHB1 (EPH receptor B1)
- EPHB2 (EPH receptor B2)
- EPHB3 (EPH receptor B3)
- FBXO45 (F-box protein 45)
- FGFR2 (fibroblast growth factor receptor 2)
- FGFR3 (fibroblast growth factor receptor 3)
- FLOT1 (flotillin 1)
- GLI2 (GLI family zinc finger 2)
- IGF1R (insulin like growth factor 1 receptor)
- ISL1 (ISL LIM homeobox 1)
- LLGL1 (LLGL scribble cell polarity complex component 1)
- MAP2 (microtubule associated protein 2)
- MYCBP2 (MYC binding protein 2)
- NDEL1 (nudE neurodevelopment protein 1 like 1)
- NEFH (neurofilament heavy chain)
- NFIB (nuclear factor I B)
- NKX2-8 (NK2 homeobox 8)
- NOTCH1 (notch receptor 1)
- NPTX1 (neuronal pentraxin 1)
- NR2E1 (nuclear receptor subfamily 2 group E member 1)
- NR4A2 (nuclear receptor subfamily 4 group A member 2)
- NRCAM (neuronal cell adhesion molecule)
- NRP1 (neuropilin 1)
- NTNG1 (netrin G1)
- NTNG2 (netrin G2)
- NTRK1 (neurotrophic receptor tyrosine kinase 1)
- NUMBL (NUMB like endocytic adaptor protein)
- PAFAH1B1 (platelet activating factor acetylhydrolase 1b regulatory subunit 1)
- PAK3 (p21 (RAC1) activated kinase 3)
- PARD3 (par-3 family cell polarity regulator)
- PARD6B (par-6 family cell polarity regulator beta)
- PAX2 (paired box 2)
- PHOX2B (paired like homeobox 2B)
- PICALM (phosphatidylinositol binding clathrin assembly protein)
- PLPPR4 (phospholipid phosphatase related 4)
- PLXNA4 (plexin A4)
- POU4F1 (POU class 4 homeobox 1)
- PRDM8 (PR/SET domain 8)
- PTEN (phosphatase and tensin homolog)
- PTK2 (protein tyrosine kinase 2)
- PTPRZ1 (protein tyrosine phosphatase receptor type Z1)
- RAB10 (RAB10, member RAS oncogene family)
- RAB3A (RAB3A, member RAS oncogene family)
- RAB8A (RAB8A, member RAS oncogene family)
- RTN4R (reticulon 4 receptor)
- S100A6 (S100 calcium binding protein A6)
- S100B (S100 calcium binding protein B)
- SEMA3A (semaphorin 3A)
- SLITRK1 (SLIT and NTRK like family member 1)
- SLITRK2 (SLIT and NTRK like family member 2)
- SLITRK3 (SLIT and NTRK like family member 3)
- SLITRK4 (SLIT and NTRK like family member 4)
- SLITRK5 (SLIT and NTRK like family member 5)
- SLITRK6 (SLIT and NTRK like family member 6)
- SPAST (spastin)
- SPTBN4 (spectrin beta, non-erythrocytic 4)
- STK11 (serine/threonine kinase 11)
- STMN1 (stathmin 1)
- SZT2 (SZT2 subunit of KICSTOR complex)
- TBCE (tubulin folding cofactor E)
- TCTN1 (tectonic family member 1)
- TNN (tenascin N)
- TOP2B (DNA topoisomerase II beta)
- TSKU (tsukushi, small leucine rich proteoglycan)
- VAX2 (ventral anterior homeobox 2)
